Organism: Homo sapiens
Source: miEAA, miRTarBase mature

microRNAs (7):
hsa-miR-101-3p, hsa-miR-155-5p, hsa-miR-19b-3p, hsa-miR-30a-5p, hsa-miR-335-5p, hsa-miR-454-3p, hsa-miR-877-3p

microRNA set: LTN1
